# regulation of sarcomere organization

Organism: Drosophila melanogaster
Source: Gene Ontology annotations
Aspect: biological process
Evidence codes: IMP mutant phenotype

Any process that modulates the rate, frequency or extent of myofibril assembly by organization of muscle actomyosin into sarcomeres. The sarcomere is the repeating unit of a myofibril in a muscle cell, composed of an array of overlapping thick and thin filaments between two adjacent Z discs.

Genes annotated directly (1):
- sals (sarcomere length short): involved in, IMP PMID:18061565

Further genes annotated to more specific terms (2):
DAAM, Tm2

Identifier: GO:0060297
Synonyms: regulation of sarcomere organisation
Parent terms: is a regulation of actomyosin structure organization; is a regulation of supramolecular fiber organization
Regulates: regulates sarcomere organization
Child terms with annotated genes: positive regulation of sarcomere organization (2)
